Disease: Candidemia
Species: Mus musculus
Database: Rat Genome Database disease ontology annotations
Description: A form of invasive candidiasis where species of CANDIDA are present in the blood.
Identifier: DOID:9008452
Synonyms: Candidemias
Parent terms: is a Invasive Candidiasis; is a Fungemia
Evidence codes: IMP mutant phenotype

Genes annotated directly (2):
- Ephb2 (Eph receptor B2): exacerbates, IMP PMID:33685996
- Cd1d1 (CD1d1 antigen): ameliorates, IMP PMID:32154791
